Organism: Homo sapiens
Source: KEA3, STRING.bind library
Content: physical partners from STRING

Interacting proteins (59):
A1BG-AS1 ACTN1 ACTN4 CDIPT DVL1 DVL2 DVL3 FIG4 INPP5B INPP5E INPP5F OCRL PI4K2A PI4K2B PI4KA PI4KB PIK3C2A PIK3C2B PIK3C2G PIK3CA PIK3CB PIK3CD PIK3CG PIK3R1 PIK3R2
PIK3R3 PIKFYVE PIP4K2A PIP4K2B PIP4K2C PIP5K1A PIP5K1C PIP5KL1 PLCB1 PLCB2 PLCB3 PLCB4 PLCD1 PLCD3 PLCD4 PLCE1 PLCG1 PLCG2 PLCH1 PLCH2 PLCL1 PLCL2 PLCZ1 PSMD4 PTEN
SACM1L SH3PXD2A SH3PXD2B SYNJ1 SYNJ2 TLN1 TLN2 TLNRD1 VAC14

Kinase: PIP5K1B (phosphatidylinositol-4-phosphate 5-kinase type 1 beta)
